# gland morphogenesis (GO:0022612)

Organism: Caenorhabditis elegans
Source: WormEnrichr library GO Biological Process AutoRIF Predicted zscore
Set type: genes predicted for the term from their co-expression with genes already linked to it

Genes (200):
act-4, acy-3, aex-3, aexr-1, apa-2, asd-2, atgp-1, attf-4, B0198.3, B0361.9, bam-2, bbs-1, bbs-2, bbs-8, bug-1, C14A4.12, C27A2.8, C50B8.4, cav-2, cdh-1, cdh-3, ceh-31, ceh-6, che-12, che-2,
che-3, cka-2, clc-6, clc-8, clhm-1, coel-1, cpna-5, cutl-11, cutl-24, cutl-26, D2092.4, daf-19, ddr-2, dep-1, dma-1, dre-1, dyf-1, dyf-18, dys-1, egl-15, egl-19, egl-30, egl-44, eri-12, exc-5,
exc-7, F01G10.6, F10G8.8, F13D2.1, F14B8.5, F23H11.7, F25F8.1, F26E4.3, F26G1.10, F35B12.10, F35B3.7, F37C4.4, F38B7.10, F43G6.8, F53C3.5, fln-2, frm-3, frm-7, galt-1, gcy-22, gfrl-1, glt-3, gogo-1, gpa-17, gst-20,
H10D18.1, hlb-1, hot-5, hum-6, ikb-1, inpp-1, inx-12, inx-13, inx-5, islo-1, jac-1, jph-1, K02A6.3, K05F1.6, K09F5.6, K10D3.4, kin-29, lad-2, latd-1, ldb-1, let-4, lev-1, lgc-25, lgc-27, lgc-28,
lin-17, lin-2, lin-59, lntl-1, lpr-2, lrch-1, lrk-1, ltd-1, mab-21, madd-2, max-1, mdl-1, mig-10, mlt-2, myrf-2, ncam-1, nhr-136, nhr-183, nhr-45, nlg-1, nlr-1, nrx-1, nsy-1, osm-12, pef-1,
plc-1, plx-2, prmn-1, pry-1, ptp-1, ptp-3, R03H10.2, R05A10.3, rig-1, rig-3, rpm-1, rrc-1, rsf-1, scd-1, scpl-3, sem-4, set-18, sfrp-1, sgca-1, sgn-1, shn-1, slo-1, sma-9, spc-1, srb-16,
stn-2, subs-4, sup-37, sup-9, syd-1, syd-9, syg-1, T03F1.11, T10G3.1, T13H5.1, T23F2.2, T28D6.4, tag-278, tbc-7, tig-2, tmem-24, toe-4, tpa-1, tsp-7, ttx-1, twf-2, uig-1, unc-105, unc-115, unc-14,
unc-24, unc-3, unc-36, unc-44, unc-49, unc-53, unc-68, unc-73, unc-82, unc-83, unc-98, vab-3, W03G11.4, W10C8.4, wdfy-3, wdr-62, Y55B1BL.1, Y64G10A.7, Y9C2UA.1, ZC190.4, ZC247.2, ZK287.1, ZK813.5, znf-474, zoo-1
